Relations of Homo sapiens MEF2B in curated interaction databases, through Pathway Commons

MEF2B interacts with AGR2 (BioGRID) [PMID 32296183]; CABIN1 (BIND/IntAct/BioGRID) [PMID 10531067, 12700764, 23974956, 28514442, 33961781]; CACNG2 (HPRD) [PMID 10531067, 12700764]; CDC37 (IntAct) [PMID 22939624]; CTAG1A (BioGRID) [PMID 32296183]; CTAG1B (BioGRID) [PMID 32296183]; HDAC4 (IntAct/BioGRID/HPRD) [PMID 15567413, 32296183]; HDAC6 (IntAct/BioGRID) [PMID 23974956, 25873389]; HDAC9 (BioGRID) [PMID 15567413]; HNF4A (BIND) [PMID 14988562]; MEF2A (IntAct/BioGRID) [PMID 25609649, 28514442, 33961781]; MEF2C (IntAct/BioGRID) [PMID 28514442, 33961781]; MEF2D (IntAct/BioGRID) [PMID 28514442, 33961781]; MESD (BioGRID) [PMID 32296183]; RIGI (BioGRID) [PMID 32513696]; TEAD1 (HPRD) [PMID 12861002]; TEKT4 (IntAct/BioGRID) [PMID 32296183]; TEX11 (BioGRID/HPRD) [PMID 16189514, 32296183]; UBN2 (IntAct/BioGRID) [PMID 28514442, 33961781].